GO term: SH2 domain binding
Species: Macaca mulatta
Database: Gene Ontology annotations
Description: Binding to a SH2 domain (Src homology 2) of a protein, a protein domain of about 100 amino-acid residues and belonging to the alpha + beta domain class.
Identifier: GO:0042169
Parent terms: is a protein domain specific binding
Aspect: molecular function
Evidence codes: IEA electronic annotation

Genes annotated directly: enables, IEA (33):
- TRPV4 (transient receptor potential cation channel subfamily V member 4)
- DAG1 (dystroglycan 1)
- INPPL1 (inositol polyphosphate phosphatase like 1)
- SH2B2 (SH2B adaptor protein 2)
- DLC1 (DLC1 Rho GTPase activating protein)
- LCK (LCK proto-oncogene, Src family tyrosine kinase)
- RACK1 (receptor for activated C kinase 1)
- LAX1 (lymphocyte transmembrane adaptor 1)
- JAK2 (Janus kinase 2)
- SRC (SRC proto-oncogene, non-receptor tyrosine kinase)
- NUP62 (nucleoporin 62)
- CCDC88A (coiled-coil domain containing 88A)
- KHDRBS1 (KH RNA binding domain containing, signal transduction associated 1)
- NLK (nemo like kinase)
- SLAMF1 (signaling lymphocytic activation molecule family member 1)
- PAG1 (phosphoprotein membrane anchor with glycosphingolipid microdomains 1)
- CTR9 (CTR9 homolog, Paf1/RNA polymerase II complex component)
- SKAP1 (src kinase associated phosphoprotein 1)
- ARHGAP5 (Rho GTPase activating protein 5)
- CRK (CRK proto-oncogene, adaptor protein)
- LAT2 (linker for activation of T cells family member 2)
- SH3PXD2B (SH3 and PX domains 2B)
- BLNK (B cell linker)
- KIT (KIT proto-oncogene, receptor tyrosine kinase)
- SYNGR3 (synaptogyrin 3)
- SYK (spleen associated tyrosine kinase)
- KHDRBS2 (KH RNA binding domain containing, signal transduction associated 2)
- ABL1 (ABL proto-oncogene 1, non-receptor tyrosine kinase)
- SYP (synaptophysin)
- AFAP1L2 (actin filament associated protein 1 like 2)
- RUFY1 (RUN and FYVE domain containing 1)
- PTPN6 (protein tyrosine phosphatase non-receptor type 6)
- SQSTM1 (sequestosome 1)
